Organism: Bos taurus
Source: Gene Ontology annotations
Aspect: biological process
Evidence codes: IEA electronic annotation; ISS sequence or structural similarity

Genes annotated directly (2):
- CTSV (cathepsin V): involved in, ISS
- MMP12 (matrix metallopeptidase 12): involved in, IEA

GO term: elastin catabolic process
The chemical reactions and pathways resulting in the breakdown of elastin. Elastin is a glycoprotein which is randomly coiled and crosslinked to form elastic fibers that are found in connective tissue.
Identifier: GO:0060309
Synonyms: elastin breakdown; elastin catabolism; elastin degradation
Parent terms: is a glycoprotein catabolic process; is a elastin metabolic process
